Organism: Homo sapiens
Source: Harmonizome dataset GeneRIF Biological Term Annotations
Set type: biological term
Association: gene-biological term associations from literature-supported statements describing functions of genes
Measurement: association by literature curation

Genes (314):
ABCB1 ABCG1 ABCG2 ADAM15 ADARB1 ADIPOQ ADORA2A AGT AKT1 AKT2 APC APCS APLN APOB APP ARRDC3 ATF4 ATF5 ATP5F1A ATP5F1B ATP5F1C ATP8B1 ATXN3 AURKA AXL
BAX BCL2 BCL2L1 BID BIRC5 BMP2 BMP4 BMP7 BMPR1B BRAF BRCA1 C1QA CAV1 CCL2 CCN2 CCND1 CCR5 CCR8 CD4 CD40 CD40LG CD80 CD8A CD9 CD99
CDCP1 CDH1 CDHR2 CDHR5 CDK6 CDKN1A CEBPA CEBPB CELF2 CETP CHUK CIITA CKS1B CLCNKB COL2A1 CRP CRTAM CSNK2A1 CTCF CTCFL CTLA4 CTNNB1 CUL1 CUL5 CX3CR1
CXCL11 CXCR2 CXCR4 CYBA CYP19A1 CYP4F2 DFFA DNM1L DOK1 DOT1L DRD2 DSG1 DSG2 DYM DYNLL1 E2F1 EGFR ELAVL4 EMSY EPAS1 ERBB2 ERBB3 ERCC2 ERCC3 ESR1
ETV6 FER FGFR2 FGFR3 FGFR4 FLT3 FOSL1 FOXA1 FOXO1 FOXP3 FTMT FYN GAB2 GALR3 GBA1 GLI1 GP1BA GP6 GPT GTF2H4 H2BC21 HAMP HAVCR2 HCRTR1 HIF1A
HLA-C HLA-DQA1 HLA-DRB1 HLA-E HLA-G HMGB1 HMOX1 HNF4A HPSE HRAS HSF1 HSPB7 IBTK IFNB1 IFNG IGF1 IGF1R IGF2R IGL IL17A IL1B IL21R IL27 IL6ST INPP5D
INS IP6K1 IRF4 ITGB1 ITGB3 KDM2A KDM3A KEAP1 KIF5B KLC2 KLF11 KLF4 KMT2D KPNA2 KRAS KRT14 LCN2 LDHB LEF1 LEP LRP1 MAPK1 MAPK14 MAPK7 MAPK8
MAPT MCL1 MDM2 MET MIF MIR155 MIR200C MIR205 MIR21 MLLT10 MME MTOR MTRR MYC MYD88 MYH11 MYO1A MYOD1 NCAM1 NDUFA2 NDUFS4 NF1 NFE2L2 NFKB1 NFYA
NKX2-5 NOX4 NPPB NQO1 NR0B2 NR1H3 NR1H4 NR3C1 NRAS NSD1 NUSAP1 P2RX4 P2RY12 PADI3 PAK1 PAX2 PCYT2 PDGFC PDGFRA PDZK1IP1 PER3 PGR PIK3CA PIK3CG PLAUR
PLXNB1 PNPLA3 POLI PPARA PPARG PRKCD PRKCE PRKG1 PRORP PTEN PTGS2 PTK2 RB1 RELA RHAG RNF20 RNF40 RPS6KB1 RSF1 RUNX1 RXRA SAMHD1 SDC1 SELPLG SERPINA2
SERPINA7 SIRPA SIRPG SLC2A9 SLC6A1 SLC6A4 SMAD1 SMAD2 SMAD3 SMAD6 SMG1 SMURF2 SNAI1 SNAP25 SOD1 SOST SP1 SP3 SPARC SPN SPTA1 SPTB SSTR1 STAG2 STAT3
STING1 STK11 STMN1 STX1A SUMO1 SUPT16H SYCE2 TAC1 TBK1 TCF7 TERF2 TERT TEX12 TGFB1 TGFBI TGFBR1 TGFBR2 THBS1 THRB THY1 TLR2 TLR4 TLR6 TMSB10 TNF
TNFRSF10A TNFRSF14 TNFSF10 TP53 TRB VCAM1 VEGFA VHL WIF1 WNT5A XBP1 XDH YAP1 ZEB1

Set: driven
